GO term: leukocyte chemotaxis involved in inflammatory response
Species: Homo sapiens
Database: Gene Ontology annotations
Description: The movement of an immune cell in response to an external stimulus contributing to an inflammatory response.
Identifier: GO:0002232
Parent terms: is a leukocyte migration involved in inflammatory response; is a leukocyte chemotaxis
Aspect: biological process
Evidence codes: IDA direct assay; IEA electronic annotation; IMP mutant phenotype; ISS sequence or structural similarity

Genes annotated directly (6):
- ALOX5 (arachidonate 5-lipoxygenase): involved in, IMP PMID:17114001
- FFAR2 (free fatty acid receptor 2): involved in, ISS; IEA
- MDK (midkine): involved in, IMP PMID:10683378; ISS; IEA
- NINJ1 (ninjurin 1): involved in, IDA PMID:22162058
- PTN (pleiotrophin): involved in, ISS; IEA
- SLAMF8 (SLAM family member 8): acts upstream of or within, ISS
